# GOBP_RESPONSE_TO_MAGNESIUM_ION

Organism: Mus musculus
Source: MSigDB 2026.2.Mm, GO biological process

response to magnesium ion

Members (22):
Abcc6, Allc, Ank3, Bmp6, Ccnd1, Cd14, Cnga3, Enpp1, Entpd6, Fbp1, Kcna1, Kcnip3, Kcnj1, Mdm2, Plcg2, Ryr2, Ryr3, Slc41a1, Slfn14, Smpd3, Snca, Thbs1

Exact source: GO:0032026
